ABalppappa
Caenorhabditis elegans, Alliance of Genome Resources curated wild-type expression

embryonic cell

Identifier: WBbt:0005975
Parent terms: is a embryonic cell

Genes expressed here (2):
- egl-18 (Putative transcription factor egl-18): (Nematoda Life Stage, in situ reporter) PMID:11532911
- elt-6 (Transcription factor elt-6): (Nematoda Life Stage, in situ reporter) PMID:11532911
